Organism: Bos taurus
Source: Gene Ontology annotations
Aspect: biological process
Evidence codes: IBA biological aspect of ancestor

Genes annotated directly (1):
- TBR1 (T-box brain transcription factor 1): involved in, IBA

GO term: commitment of neuronal cell to specific neuron type in forebrain
The commitment of neuronal precursor cells to become specialized types of neurons in the forebrain.
Identifier: GO:0021902
Parent terms: is a forebrain neuron fate commitment
